GO term: positive regulation of translation in response to endoplasmic reticulum stress
Species: Canis lupus familiaris
Database: Gene Ontology annotations
Description: Any process that activates, or increases the frequency, rate or extent of translation as a result of endoplasmic reticulum stress.
Identifier: GO:0036493
Synonyms: positive regulation of translation in response to ER stress
Parent terms: is a positive regulation of translation in response to stress; is a regulation of translation in response to endoplasmic reticulum stress
Aspect: biological process
Evidence codes: IBA biological aspect of ancestor; IEA electronic annotation

Genes annotated directly (3):
- EIF4G1 (eukaryotic translation initiation factor 4 gamma 1): involved in, IEA
- NCK1 (NCK adaptor protein 1): involved in, IBA; IEA
- NCK2 (NCK adaptor protein 2): involved in, IBA; IEA
